Organism: Danio rerio
Source: Alliance of Genome Resources disease annotations
Evidence codes: IEA electronic annotation

Associated genes (1):
- nfia (nuclear factor I/A): implicated via orthology, IEA based on NFIA (Hsa)

Disease: NFIA-related disorder
A syndrome that has material basis in heterozygous mutation in the NFIA gene on chromosome 1p31 and that is characterized by macrocephaly, seizures, developmental delay, dysmorphic features, ventriculomegaly, and hypotonia.
Identifier: DOID:0060409
Synonyms: brain malformations with or without urinary tract defects; BRMUTD; NFIA-RELATED CONDITION
Parent terms: is a autosomal dominant disease; is a chromosomal deletion syndrome; is a Nervous System Malformations; is a Urinary Tract Abnormalities
